Organism: Mus musculus
Source: Alliance of Genome Resources disease annotations
Evidence codes: IEA electronic annotation

Associated genes (1):
- Tshr (thyroid stimulating hormone receptor): implicated via orthology, IEA based on TSHR (Hsa)

Disease: familial gestational hyperthyroidism
A hyperthyroidism that is characterized by promiscuous stimulation of the thyrotropin receptor by the excess chorionic gonadotropin and that has material basis in heterozygous mutation in the gene encoding the thyroid-stimulating hormone receptor (TSHR) on chromosome 14q31.
Identifier: DOID:0081102
Parent terms: is a autosomal dominant disease; is a hyperthyroidism; is a Pregnancy Complications
